amino acid transport
Caenorhabditis elegans, Gene Ontology annotations

The directed movement of amino acids, organic acids containing one or more amino substituents, into, out of or within a cell, or between cells, by means of some agent such as a transporter or pore.

Identifier: GO:0006865
Parent terms: is a transport
Child terms with annotated genes: amino acid transmembrane transport (49); acidic amino acid transport (13); basic amino acid transport (3); neutral amino acid transport (20); L-amino acid transport (41); gamma-aminobutyric acid transport (10); ornithine transport (2)
Aspect: biological process
Evidence codes: IBA biological aspect of ancestor; IEA electronic annotation

Genes annotated directly (1):
- F23F1.6 (Cationic amino acid transporter C-terminal domain-containing protein): involved in, IEA; IBA

Genes annotated directly: involved in, IBA (16):
ril-2 C50D2.2 B0454.6 snf-7 snf-2 dat-1 F56F4.3 snf-11 snf-9 cln-3.2 snf-3 C09E8.1 snf-5 Y53F4B.12 mod-5 cln-3.1

Further genes annotated to more specific terms (50):
- aat-1 (Large neutral amino acids transporter small subunit 1)
- aat-2 (Amino Acid Transporter)
- aat-3 (Large neutral amino acids transporter small subunit 1)
- aat-4 (Amino acid transporter)
- aat-5 (Amino Acid Transporter)
- aat-6 (Amino acid transporter protein 6)
- aat-7 (Amino Acid Transporter)
- aat-8 (Amino acid transporter)
- aat-9 (Amino acid transporter)
- atgp-2 (Glycosyl hydrolase family 13 catalytic domain-containing protein)
- best-1 (Bestrophin homolog 1)
- ctns-1 (Cystinosin homolog)
- eat-4 (Major facilitator superfamily (MFS) profile domain-containing protein;putative vesicular glutamate transporter eat-4)
- F13H10.3 (Amino acid transporter transmembrane domain-containing protein;Sodium-coupled neutral amino acid transporter 9 homolog)
- glt-1 (Excitatory amino acid transporter)
- glt-3 (Putative sodium-dependent excitatory amino acid transporter glt-3)
- glt-4 (Amino acid transporter;Putative sodium-dependent excitatory amino acid transporter glt-4)
- glt-5 (Amino acid transporter)
- glt-6 (Putative sodium-dependent excitatory amino acid transporter glt-6)
- glt-7 (Amino acid transporter)
- K02F3.2 (putative calcium-binding mitochondrial carrier K02F3.2)
- laat-1 (Lysosomal amino acid transporter 1)
- mfsd-12 (Major facilitator superfamily domain-containing protein 12)
- nrfl-1 (Na(+)/H(+) exchange regulatory cofactor-like protein nrfl-1)
- pept-1 (Peptide transporter family 1)
- sfxn-1.1 (Sideroflexin-1.1)
- sfxn-1.2 (Sidoreflexin)
- sfxn-1.3 (Sideroflexin-1;Sidoreflexin)
- sfxn-1.4 (Sideroflexin-2;Sidoreflexin)
- sfxn-1.5 (Sidoreflexin)
- sfxn-2 (Sidoreflexin)
- skat-1 (putative amino acid transporter skat-1)
- slc-25A18.1 (Mitochondrial glutamate carrier 1)
- slc-25A18.2 (SLC (SoLute Carrier) homolog)
- slc-25A29 (Mitochondrial carnitine/acylcarnitine carrier protein CACL)
- slc-36.1 (Amino acid transporter transmembrane domain-containing protein)
- slc-36.2 (Amino acid transporter transmembrane domain-containing protein)
- slc-36.3 (Amino acid transporter transmembrane domain-containing protein)
- slc-36.4 (Amino acid transporter transmembrane domain-containing protein)
- slc-36.5 (Amino acid transporter transmembrane domain-containing protein)
- snf-1 (Sodium: Neurotransmitter symporter Family)
- snf-10 (Transporter)
- snf-12 (Sodium-dependent transporter snf-12)
- snf-6 (Sodium-dependent acetylcholine transporter)
- T10F2.2 (Mitochondrial ornithine transporter 1)
- unc-26 (Synaptojanin)
- unc-47 (Vesicular GABA transporter)
- vglu-2 (Major facilitator superfamily (MFS) profile domain-containing protein)
- vglu-3 (putative vesicular glutamate transporter vglu-3)
- Y51F10.4 (Aa_trans domain-containing protein;Amino acid transporter transmembrane domain-containing protein)
